microRNA set: GO0017158 regulation of calcium ion dependent exocytosis
Species: Mus musculus
Database: miEAA, miRWalk GO mature

microRNAs (10):
mmu-miR-324-3p, mmu-miR-758-3p, mmu-miR-24-3p, mmu-miR-223-3p, mmu-miR-301b-3p, mmu-miR-34b-5p, mmu-miR-7b-5p, mmu-miR-19b-3p, mmu-miR-124-3p, mmu-miR-17-5p
